# ganp

Organism: Homo sapiens
Source: Harmonizome dataset GeneRIF Biological Term Annotations
Set type: biological term
Association: gene-biological term associations from literature-supported statements describing functions of genes
Measurement: association by literature curation

Genes (7):
AICDA, APOBEC3G, BRCA2, MCM3AP, SGO1, TP53, TREX2
